Organism: Homo sapiens
Source: miEAA, NPInter mature

microRNAs (15):
- hsa-miR-144-3p
- hsa-miR-145-3p
- hsa-miR-152-3p
- hsa-miR-199a-5p
- hsa-miR-199b-5p
- hsa-miR-22-3p
- hsa-miR-324-3p
- hsa-miR-370-3p
- hsa-miR-485-3p
- hsa-miR-490-3p
- hsa-miR-5195-3p
- hsa-miR-668-3p
- hsa-miR-6884-5p
- hsa-miR-6893-3p
- hsa-miR-760

microRNA set: RP11-10C24.2
